Compound: droxidopa
Species: Homo sapiens
Database: DSigDB
Evidence: approved drug, PubChem bioassay activity

Targets (9):
- ADRA1A (adrenoceptor alpha 1A)
- ADRA1B (adrenoceptor alpha 1B)
- ADRA1D (adrenoceptor alpha 1D)
- ADRA2A (adrenoceptor alpha 2A)
- ADRA2B (adrenoceptor alpha 2B)
- ADRA2C (adrenoceptor alpha 2C)
- ADRB1 (adrenoceptor beta 1)
- ADRB2 (adrenoceptor beta 2)
- ADRB3 (adrenoceptor beta 3)
